Organism: Homo sapiens
Source: Harmonizome dataset GO Biological Process Annotations 2023
Set type: biological process
Association: gene-biological process associations from curated gene annotations
Measurement: association by literature curation

Genes (12):
CSPG5, DNM1L, FIS1, MFF, MTM1, MYH7B, NUBPL, PACSIN2, PID1, PNPT1, SUPV3L1, WASF1

Gene set: cell part morphogenesis
The process in which the anatomical structures of a cell part are generated and organized. (Gene Ontology, GO_0032990)
Link: http://amigo.geneontology.org/amigo/term/GO_0032990
